Compound: AES-103
Species: Homo sapiens
Database: Probes & Drugs

Targets (4):
- ALDH1A1 (aldehyde dehydrogenase 1 family member A1): biochemical pActivity 4.4
- AQP1 (aquaporin 1 (Colton blood group)): inhibitor; biochemical pActivity 6.37
- HBA1 (hemoglobin subunit alpha 1): modulator
- TSHR (thyroid stimulating hormone receptor): biochemical pActivity 5.1
